# Congenital Corneal Opacities, Cornea Guttata, and Corectopia

Organism: Homo sapiens
Source: Rat Genome Database disease ontology annotations
Evidence codes: IAGP association of genotype and phenotype

Genes annotated directly (1):
- ZFHX4 (zinc finger homeobox 4): IAGP from ClinVar PMID:25741868

Identifier: DOID:9007700
Synonyms: Corneal Opacities, Congenital, with Cornea Guttata and Corectopia
Parent terms: is a pupil disease; is a corneal dystrophy
